Organism: Homo sapiens
Source: Harmonizome dataset HMDB Metabolites of Enzymes
Set type: metabolite
Association: protein-metabolite associations by manual literature curation
Measurement: association by literature curation

Genes (34):
- APOA1 (apolipoprotein A1)
- APOA4 (apolipoprotein A4)
- APOA5 (apolipoprotein A5)
- APOB (apolipoprotein B)
- APOC3 (apolipoprotein C3)
- APOE (apolipoprotein E)
- CD36 (CD36 molecule (CD36 blood group))
- CEL (carboxyl ester lipase)
- CES1 (carboxylesterase 1)
- CETP (cholesteryl ester transfer protein)
- CPT1A (carnitine palmitoyltransferase 1A)
- CPT1B (carnitine palmitoyltransferase 1B)
- CPT2 (carnitine palmitoyltransferase 2)
- DGAT1 (diacylglycerol O-acyltransferase 1)
- DGAT2 (diacylglycerol O-acyltransferase 2)
- LIPA (lipase A, lysosomal acid type)
- LIPC (lipase C, hepatic type)
- LIPE (lipase E, hormone sensitive type)
- LIPF (lipase F, gastric type)
- LIPG (lipase G, endothelial type)
- LPL (lipoprotein lipase)
- MGLL (monoglyceride lipase)
- MOGAT1 (monoacylglycerol O-acyltransferase 1)
- MOGAT2 (monoacylglycerol O-acyltransferase 2)
- MOGAT3 (monoacylglycerol O-acyltransferase 3)
- MTTP (microsomal triglyceride transfer protein)
- P4HB (prolyl 4-hydroxylase subunit beta)
- PLB1 (phospholipase B1)
- PNLIP (pancreatic lipase)
- PNLIPRP1 (pancreatic lipase related protein 1)
- PNLIPRP2 (pancreatic lipase related protein 2 (gene/pseudogene))
- PNPLA3 (patatin like domain 3, 1-acylglycerol-3-phosphate O-acyltransferase)
- PNPLA4 (patatin like domain 4, phospholipase and triacylglycerol lipase)
- SLC27A1 (solute carrier family 27 member 1)

Gene set: TG(24:0/20:1(11Z)/20:3(5Z,8Z,11Z))
Link: http://www.hmdb.ca/metabolites/HMDB47275
